# hsa-miR-584

Organism: Homo sapiens
Source: Harmonizome dataset TargetScan Predicted Nonconserved microRNA Targets
Set type: microRNA
Association: target gene-microRNA associations predicted using nonconserved miRNA seed sequences
Measurement: association by computational motif search

microRNA 584. microRNAs (miRNAs) are short (20-24 nt) non-coding RNAs that are involved in post-transcriptional regulation of gene expression in multicellular organisms by affecting both the stability and translation of mRNAs. miRNAs are transcribed by RNA polymerase II as part of capped and polyadenylated primary transcripts (pri-miRNAs) that can be either protein-coding or non-coding. The primary transcript is cleaved by the Drosha ribonuclease III enzyme to produce an approximately 70-nt stem-loop precursor miRNA (pre-miRNA), which is further cleaved by the cytoplasmic Dicer ribonuclease to generate the mature miRNA and antisense miRNA star (miRNA*) products. The mature miRNA is incorporated into a RNA-induced silencing complex (RISC), which recognizes target mRNAs through imperfect base pairing with the miRNA and most commonly results in translational inhibition or destabilization of the target mRNA. The RefSeq represents the predicted microRNA stem-loop. [provided by RefSeq, Sep 2009] (NCBI Entrez Gene Database, 693169)

Genes (275):
AVPR1A, MTRF1, HSD11B1, GBP5, USP6NL, SETD5, TCAIM, PPFIA1, ANKRD18A, DSG3, BLTP3A, ATP6V1E2, ACYP2, TTC22, MAP2, GC, NPHP1, AIDA, ANXA1, LRRIQ3, HBD, ANKLE1, ZNF627, NBN, CENPQ,
NRXN1, UBTD2, ANGPTL5, MORC3, GTF2A2, ZNF583, LYPD1, PDHA1, CD200, CTDSPL2, PELI2, ARL13B, H2AJ, CYBC1, VPS41, MTRFR, POLR1F, PHF6, AKNAD1, ADAMDEC1, SIGLEC10, CD38, PI15, ZNF750, GNG12,
C17orf100, TAFAZZIN, ZBP1, SYPL1, PTTG1IP, NEK3, ZNF354C, PDIA3, SLAMF7, C17orf75, LTBP2, NUDCD2, SLC35D3, CHORDC1, CARINH, TMX1, HOOK1, NEGR1, COL1A2, PEX5L, N4BP2L1, ZNF33A, E2F5, CCNC, PCMT1,
ZNF813, MCPH1, ZNF614, CDH13, ALPK1, SLC22A15, NSRP1, PRPF19, ZNF761, ZNF33B, OSGEPL1, CALCA, WWTR1, RUNX2, PIAS2, SSTR2, PPIF, CCL5, ZNF714, TMEM212, ZNF512, MIS12, OSER1, ERBB3, CLSPN,
DIPK2B, HINFP, BTNL3, GBP2, ZNF585A, SRP72, MYO5B, VCF2, TRMT11, ZNF765, DRAM2, THEMIS2, ANKRD34B, RAP2A, SEC24D, FBLN5, BRI3BP, ELK4, SLC28A3, UTRN, GID8, NRG4, KPNB1, NT5E, SAMD12,
ABCB10, RTL8B, THBS4, AIMP1, JADE1, CYP1A2, TMEM17, HECW1, ALG6, ZNF431, HACE1, INO80C, ZNF585B, GADD45A, EML1, LRP11, ITGAD, PUS7L, AKAP12, KCND2, WWP1, LYPLAL1, DYNAP, CALCR, KIF13B,
SFR1, DDHD2, ATRX, SOBP, TMEM35B, DHRSX, RAB5A, XCL1, SULT2A1, ZKSCAN3, SLC25A23, DEPP1, RAX, MAGEB3, IMPA1, MAGEB2, EEF2, YWHAH-AS1, PCDHB11, BTN3A1, GNAI1, CSGALNACT1, KIF2A, ARSB, SNTB1,
SLC20A2, ADNP2, GYPE, ZNF518A, METTL21A, DGKB, FBXW7, ZDHHC13, GPBP1, LRRTM3, DENND1B, CACYBP, PPIL1, AFF1, SCAP, SLC19A4P, DCTN3, FYRD1, DEF6, ZNF674, DPY30, RIOX2, RALBP1, ZBTB14, ARHGEF38,
DDX60L, MEIS2, ZNF529, CH25H, SKP1, CUL2, FOXN3, PMEPA1, RPL10, KANSL1L, TAF13, MTERF1, PLAC8, FOXA1, EYS, KRT40, GNB4, QRFPR, CCDC50, EEF1AKMT3, ZNF626, VWA8, ZNF280B, CDKL4, GPRIN3,
PPFIA2, ZNF92, KIAA1549L, CPLX3, CCDC117, ZNF677, POGLUT1, CDC123, TOX4, CMKLR1, SHANK2, SLC25A40, ITGAE, BIRC3, CALB1, SELENOP, HDAC1, AVIL, ZNF639, TREM1, SLC66A1LP, ZNF415, CCNDBP1, ZNF16, MMP12,
TM4SF18, SLITRK6, GASK1B, MUC16, BTLA, TGM4, PLA2R1, RABIF, INMT, ADGRG2, SRR, ITPRID2, FOCAD, ATXN7L1, SNTB2, PRSS12, CNKSR2, CHST15, ZNF250, H2AZ1, MATN3, LDAH, MAU2, C15orf61, SRPX

Link: http://www.targetscan.org/cgi-bin/targetscan/vert_70/targetscan.cgi?mirg=hsa-miR-584
